HMG20B (high mobility group 20B)
Homo sapiens, ChEA3 tissue library, upper GI

Content: genes co-expressed with the factor in samples of this tissue

Co-expressed genes (300):
RP4-581O6.1, RP11-511H9.3, MTND2P8, RP5-890O15.3, CTD-2287O16.1, AC010646.3, HACD1, AC093106.4, UBE2J2, AC093698.1, RP1-199J3.5, RAB38, FAM197Y9, ZNF831, DMBX1, RAC2, HOXB8, RP11-302F12.1, RP11-529H20.3, GFRAL, SNX31, GNE, SNURF, BRMS1L, ATP6V0C,
MCM5, WNT11, DDHD2, CTC-454I21.3, PREB, CTC-425K20.1, ZNF728, HSD17B1, BBS10, DTL, RPL34P31, RECQL4, MUTYH, RP1-228H13.1, FYTTD1, KLHDC1, MRPS31P4, DDX53, TIPIN, RP11-529A4.7, PKNOX2, ADGRL4, MTATP8P2, ZNG1F, PAK4,
FASTK, SP2, SNX6, RCAN2, MTND6P22, ZNF213, TIPRL, DHDDS, AC009362.2, EMILIN1, SCML2, BCAT1, ZBTB17, NOC4L, HDHD5, ANKLE1, WDR93, OCEL1, FBXL15, LARGE2, NUDT12, ARHGAP22, SAP30, SFMBT2, RPL17P41,
AC079250.1, FMO4, AFG2A, TMEM219, GOT1, THAP2, CADM4, CBX1, SEC14L5, RIPOR3, HES2, NEK2, IGSF8, BMS1P15, GALNT5, PA2G4, ANAPC10P1, CYP2B6, FOXD4L5, EIF3EP2, CEP63, STX16, TATDN2, WDR41, UTP3,
KEAP1, ANGPTL1, ANXA13, CCDC106, KIAA0825, CCT4, RP11-551L14.4, SLC25A12, MTCO3P12, FST, SHARPIN, IFI16, SLC27A5, RSPO3, SLC9D1, ATP5F1EP2, FGFBP3, HES4, LAMP1, TUBB6, BLOC1S1, EIF5, MYO1D, SUCLG1, UBALD1,
UBAC1, STN1, WDCP, TRIML2, RBM15, EIF4EBP1, AC005480.1, SF3B4, CHMP2B, STK11, CERKL, ALDH16A1, SRSF8, DDIT3, AP2A1, RAVER2, CTD-2245F17.3, TRMT6, SLC10A7, SLC7A6, F8A1, RP11-266I3.1, TSHZ3, EOLA2, ARPC4,
ST13, NUP42, EMCN, ZNF253, EXO1, LRRC28, LRRC37BP1, LLGL2, PPP2R5D, RHNO1, IFT43, ZBED5, ISCU, THOC7, CCDC25, CGGBP1, NUFIP2, POLH, MRPS18A, CMTR2, MAP1LC3C, MFF, UNC119, WDR18, RAB31,
CTRL, MROH1, RDX, CSTF1, REXO1, LRIG3, LRRCC1, PIF1, CHRAC1, ZNF610, AGBL5, TOPBP1, EXOSC1, TMEM208, ETAA1, DMTN, SLC35D4, POU2F1, PLAA, ATAD3A, L3MBTL2, H2AZP6, ZFAND2A, TOM1, NATD1,
TEKTIP1, UBN1, HOXC12, BSG, RASSF8, FUZ, SLC41A1, PRKACB, LETM1P2, MYPN, TRAPPC12, PRND, EFTUD2, GRAMD2A, JAML, C17orf100, TIMM10, ECM2, NUSAP1, NRAS, PRXL2C, ZNF816-ZNF321P, CTD-3222D19.2, MAPK14, RP11-1099M24.7,
MT-ATP8, EBF4, LAT, PPY, RP11-343B22.2, GULOP, RP11-486A14.1, CKAP4, DNAJC30, LA16C-360H6.2, KRT8P12, AC092384.1, ZDHHC7, LRRFIP1P1, PPP2R2DP1, RP11-172C16.5, H3-4, RAB7A, SMG5, SLC32A1, NANP, GINS1, YAE1, RP11-678G14.5, RP11-62C3.10,
ZNF20, AC012454.4, SUZ12, RP11-80H5.5, FKBP8, RP11-440E5.1, EPSTI1, RP11-641C17.1, HOXA11, PPP2R2A, SLC36A2, RP11-328P23.3, RP11-131O15.2, COX7A2, MIB2, AGGF1P6, GP9, CC2D1B, AIFM3, RP11-169D4.4, TVP23A, RP4-659I19.1, MXRA8, TLE1, CTB-25J19.1,
IL4R, UBE2E2, ACOT2, KIF11, AC096649.1, RP11-379I19.2, CD86, BUB1P1, AC129492.1, ANAPC10, CHCHD4P4, SNRNP70, HMBS, GRIN1, ENTR1P2, DNPEP, THEM6, RP11-889L3.4, RPL10AP6, RP11-148O7.2, SORD, ARL2BPP7, CHD6, AC017028.1, GID8
